Organism: Mus musculus (genes given as human orthologs)
Source: Harmonizome dataset MPO Gene-Phenotype Associations
Set type: phenotype
Association: gene-phenotype associations from phenotyping studies of knockout mice
Measurement: association by various assays depending on phenotype

Genes (52):
OVOL2, GBX2, SHH, FOXC2, ALDH1A2, FGFR2, FBLN1, IGF1, PAX8, LRIG3, APAF1, NOG, DUOX2, HMX2, GLI3, CHRD, RND3, TRIOBP, RDH10, SIX1, EYA1, HOXA1, CHD7, BMP4, FGF20,
POU4F3, TCOF1, GRB2, MYO6, IGF1R, CSNK2A1, NR2F1, TBX10, THRB, PAX2, FOLR1, DLX5, GATA3, KDF1, TPO, GFI1, HESX1, MAFB, CSK, TBX1, FGF3, PAX3, SRRM4, FGFR1, VANGL2,
LMO4, LMX1A

Gene set: abnormal ear development
developmental anomaly of any of the structures involved in the ear or vestibular system (Mammalian Phenotype Ontology, MP_0003938)
Link: http://www.informatics.jax.org/searches/Phat.cgi?id=MP:0003938
